histone H2A methyltransferase activity
Caenorhabditis elegans, Gene Ontology annotations

Catalysis of the reaction: S-adenosyl-L-methionine + a histone H2 = S-adenosyl-L-homocysteine + a methylated histone H2A. Histone methylation generally occurs on either an arginine or a lysine residue.

Identifier: GO:0140940
Synonyms: histone H2A methylase activity
Parent terms: is a histone methyltransferase activity
Child terms with annotated genes: histone H2AQ104 methyltransferase activity (1)
Aspect: molecular function
Evidence codes: IDA direct assay

Genes annotated directly (2):
- prmt-5 (Protein arginine N-methyltransferase 5): enables, IDA PMID:21531333
- prmt-1 (Protein arginine N-methyltransferase 1): enables, IDA PMID:21531333

Further genes annotated to more specific terms (1):
- fib-1 (rRNA 2'-O-methyltransferase fibrillarin)
